GO term: excitatory extracellular ligand-gated monoatomic ion channel activity
Species: Caenorhabditis elegans
Database: Gene Ontology annotations
Description: Enables the transmembrane transfer of an ion by a channel that opens when a specific extracellular ligand has been bound by the channel complex or one of its constituent parts, where channel opening contributes to an increase in membrane potential.
Identifier: GO:0005231
Parent terms: is a extracellular ligand-gated monoatomic ion channel activity
Child terms with annotated genes: extracellularly glutamate-gated ion channel activity (3); acetylcholine-gated monoatomic cation-selective channel activity (31)
Aspect: molecular function
Evidence codes: IBA biological aspect of ancestor; IDA direct assay

Genes annotated directly (3):
- unc-38 (Acetylcholine receptor subunit alpha-type unc-38): enables, IDA PMID:8581398
- exp-1 (Gamma-aminobutyric acid receptor exp-1): enables, IDA PMID:14555952
- acr-2 (Acetylcholine receptor subunit beta-type acr-2): enables, IDA PMID:8581398

Genes annotated directly: enables, IBA (34):
glc-2, lgc-32, mod-1, lgc-57, lgc-44, avr-15, lgc-39, lgc-41, lgc-28, lgc-50, avr-14, lgc-55, lgc-33, lgc-42, lgc-24, lgc-52, acc-2, lgc-23, lgc-45, lgc-48, lgc-49, lgc-54, glc-4, acc-3, lgc-58,
lgc-40, lgc-46, lgc-53, acc-4, lgc-56, lgc-47, acc-1, lgc-51, glc-1

Further genes annotated to more specific terms (29):
acr-6, acr-7, lgc-22, lgc-21, acr-8, lev-8, acr-10, acr-9, acr-25, pbo-5, lgc-20, lev-1, acr-11, unc-29, acr-19, acr-18, lgc-4, acr-16, acr-17, lgc-27, acr-15, acr-14, acr-3, unc-63, lgc-26,
eat-2, lgc-25, pbo-6, acr-21
